SOX4 (SRY-box transcription factor 4)
Homo sapiens, ChEA3 tissue library, innate immunity

Content: genes co-expressed with the factor in samples of this tissue

Co-expressed genes (300):
SOX11, FNBP1L, DACH1, ZIC1, POU3F2, KIF21A, RUNX1T1, MAP6, NFIB, POU3F4, DCX, PFN2, AUTS2, ABI2, ADGRB3, NFIA, GPM6B, SCHIP1, CTNND2, PPFIA2, VANGL2, FIBIN, SOX9, ROBO2, GRIA4,
MAGI1, NOVA1, EBF2, ZIC3, KIAA1549L, NREP, PAK3, RCOR2, KIF3A, WNT7A, TMEFF1, GRIA3, WNT3, DDAH1, TMEM178B, RCN2, RAB3C, RBFOX2, CACNA2D1, STOX2, IRX2, RBFOX1, SLC35F1, GPC2, NMNAT2,
NEUROD6, MAP2, TUBB2B, ST8SIA1, CHL1, GOLGA2P10, ROBO1, NEUROG2, ZNF608, ELAVL2, POU3F3, CDH2, SEMA6A, CASK, SERTAD4, SOX1, MAPK10, RP11-382A20.3, MN1, DCLK2, SCN3B, CSRNP3, RFX4, FLRT3, TRIM2,
FZD3, CRISPLD1, ASXL3, WNK3, CLVS2, MYT1L, LRRC4C, CXXC4, PAX3, TFAP2B, DPP10, RP3-403A15.5, SLAIN1, KIAA0408, CACHD1, CXADR, RFX3, EN1, TTC3, ST8SIA2, ARK2C, NEO1, ZNF711, NOVA2, MAGI3,
FAM171A1, LRATD1, PTPRD, DLG2, ZNF536, MORN4, SEPTIN3, TAGLN3, TCAF1, ADCY1, NUDT11, PPP1R9A, NOL4, EBF3, ZNF532, TMEM47, CASD1, PNMA2, AKAP6, THSD7A, GNG2, RGMB, MTURN, MYEF2, KIF5A,
MAP9, SOBP, NTRK2, SNAP91, MBOAT2, FGF11, FIGN, FAT3, SNCAIP, ARHGAP21, NRG3, LRRC7, LMX1B, IGSF3, GPM6A, ADGRL3, SCN3A, DPYSL3, KIF5C, KIAA1549, NRXN1, MEX3A, ZIC2, CNTN1, HMGN1,
NBEA, TMEM35A, NPAS3, POU4F1, SIX2, TMEM132C, ANK2, GRIA1, CD24, TMTC4, PGAP1, B3GALNT1, UNC5D, DZIP1, CADPS, FEZ1, MCF2L, SCRN1, PPP1R3C, GAB1, BNIP3, IRX1, GRIA2, KCNQ2, LRP2,
SCD5, ELMOD1, CNTN2, NHLH2, LRP4, RFTN2, PEG3, HTATSF1, CRB2, USP22, APP, CASTOR3P, CBX1, DCLK1, NYAP1, PTN, RUFY3, PDZRN3, KIF26B, ARFGEF3, RAB6B, CDK5R1, KLHDC8A, EFNB3, PRR36,
AFDN, ADCYAP1R1, PHF21B, MYH10, NAP1L3, SGCB, PPP2R2B, NSG2, RCN1, NDRG4, NLGN1, ERBB4, GPR161, TOX3, NAPB, SYT11, CRMP1, MEGF10, SDK1, JAM2, QKI, NCAN, PCDHB2, PARD3B, DACT1,
PLCH1, UBE2QL1, ABAT, SYT13, ZBTB18, AKT3, ZNF606, NOS1AP, PDE9A, PAK5, PGAP4, AGAP1, LDB2, KAZN, TUB, DCC, PCDH10, CPLX2, PTPRZ1, CADM3, FSTL5, KIT, ADGRL2, ZFHX4, DIRAS3,
CNN3, NUDT3, GRIN2B, ZIC4, NTM, DBN1, MSL1, NHLH1, ANKRD50, ARL10, NADK2, PIP4K2B, TENM3, SORBS1, MID1, PCDHB10, ZFTA, PCDHGB7, CNTN4, EFNB2, NR2F2, PSIP1, GABRA2, FHOD3, ZIC5,
TSPAN5, MAP1B, PTPN21, KIF3C, KIF1B, LRCH2, ID4, EPB41L4B, CTNNA2, FRRS1L, PHYHIPL, FAM171B, PCYT1B, DIRAS1, ARHGEF25, WNK2, SLC17A6, EDNRB, SLC16A14, SYT1, ATCAY, HEY1, RALGPS1, ZNF521, ATRX
